THG1L (Homo sapiens): relations recorded in curated interaction databases

THG1L interacts with AARSD1 (BioGRID) [PMID 22863883]; ACAD9 (BioGRID) [PMID 32877691]; AHCY (IntAct) [PMID 28877994]; ARPC1A (BioGRID) [PMID 22863883]; ARPC2 (BioGRID) [PMID 22863883]; AUH (BioGRID) [PMID 32877691]; CALR (BioGRID) [PMID 22863883]; CALU (BioGRID) [PMID 22863883]; CHCHD2 (BioGRID) [PMID 27499296]; CLPP (BioGRID) [PMID 32628020]; CS (BioGRID) [PMID 32877691, 34079125]; CTTN (IntAct) [PMID 28877994]; DNAAF10 (BioGRID) [PMID 22863883]; DPP9 (BioGRID) [PMID 22863883]; EEF2K (BioGRID) [PMID 22863883]; ELMOD1 (IntAct/BioGRID/HPRD) [PMID 16189514]; GATD3 (BioGRID) [PMID 32877691]; HARS1 (BioGRID) [PMID 22863883]; HINT2 (BioGRID) [PMID 32877691]; HNF4A (BIND) [PMID 14988562]; HSPD1 (IntAct/BioGRID) [PMID 29568061]; LNX1 (IntAct/BioGRID) [PMID 32296183]; MDH2 (BioGRID) [PMID 32877691]; MGST3 (IntAct) [PMID 29568061]; MRM1 (BioGRID) [PMID 29568061].
THG1L interacts with MRPL11 (BioGRID) [PMID 32877691]; MRPS26 (BioGRID) [PMID 32877691]; MRRF (BioGRID) [PMID 32877691]; MTIF3 (BioGRID) [PMID 32877691]; MTR (BioGRID) [PMID 22863883]; MTRES1 (BioGRID) [PMID 32877691]; MTRF1 (BioGRID) [PMID 32877691]; NAPA (IntAct) [PMID 28877994]; NAPG (IntAct) [PMID 28877994]; NSUN2 (BioGRID) [PMID 22863883]; NTAQ1 (IntAct/BioGRID) [PMID 32296183]; PACSIN2 (IntAct/BioGRID) [PMID 26186194, 28514442, 33961781]; PCCA (BioGRID) [PMID 35831314]; PDK1 (IntAct/BioGRID) [PMID 29568061]; PHGDH (IntAct) [PMID 28877994]; PLEKHA7 (IntAct) [PMID 28877994]; PLEKHF2 (IntAct/BioGRID) [PMID 32296183]; PLS3 (BioGRID) [PMID 22939629]; PMPCA (BioGRID) [PMID 32877691]; PMPCB (BioGRID) [PMID 32877691]; PRKAR1B (BioGRID) [PMID 22863883]; PTGES3L-AARSD1 (BioGRID) [PMID 22863883]; RANGAP1 (BioGRID) [PMID 22863883]; RPN1 (IntAct) [PMID 28877994]; RPRD1B (IntAct) [PMID 28877994].
THG1L interacts with RPSA (IntAct) [PMID 28877994]; RRBP1 (IntAct) [PMID 28877994]; RSPRY1 (IntAct) [PMID 28877994]; SAFB (IntAct) [PMID 28877994]; SDC4 (IntAct) [PMID 28877994]; SDCBP (IntAct/BioGRID) [PMID 25416956]; SEC13 (IntAct) [PMID 28877994]; SEC23A (IntAct) [PMID 28877994]; SEC23B (IntAct) [PMID 28877994]; SEC24C (IntAct) [PMID 28877994]; SEH1L (IntAct) [PMID 28877994]; SEMA7A (IntAct) [PMID 28877994]; SEPHS1 (IntAct) [PMID 28877994]; SEPTIN2 (IntAct) [PMID 28877994]; SEPTIN7 (IntAct) [PMID 28877994]; SERPINH1 (IntAct) [PMID 28877994]; SET (IntAct) [PMID 28877994]; SETD1A (IntAct) [PMID 28877994]; SF1 (IntAct) [PMID 28877994]; SFPQ (IntAct) [PMID 28877994]; SGF29 (IntAct) [PMID 28877994]; SGTA (IntAct) [PMID 28877994]; SH3BP5L (IntAct/BioGRID) [PMID 28514442, 33961781]; SH3GL1 (IntAct/BioGRID) [PMID 22863883, 28877994]; SH3GLB1 (BioGRID) [PMID 22863883].
THG1L interacts with SH3GLB2 (BioGRID) [PMID 22863883]; SH3KBP1 (IntAct) [PMID 28877994]; SHKBP1 (IntAct) [PMID 28877994]; SIPA1L3 (IntAct) [PMID 28877994]; SLBP (IntAct) [PMID 28877994]; SMN1 (IntAct) [PMID 28877994]; SMN2 (IntAct) [PMID 28877994]; SMTN (IntAct) [PMID 28877994]; SNRNP70 (IntAct) [PMID 28877994]; SNW1 (IntAct) [PMID 28877994]; SNX9 (IntAct) [PMID 28877994]; SORBS1 (IntAct) [PMID 28877994]; SORBS2 (IntAct) [PMID 28877994]; SPINT1 (IntAct) [PMID 28877994]; SPTAN1 (IntAct) [PMID 28877994]; SPTBN1 (IntAct) [PMID 28877994]; SQSTM1 (IntAct) [PMID 28877994]; SRC (IntAct) [PMID 28877994]; SRRM2 (IntAct) [PMID 28877994]; SRRT (IntAct) [PMID 28877994]; SSR1 (IntAct) [PMID 28877994]; STOML2 (IntAct) [PMID 28877994]; STON2 (IntAct) [PMID 28877994]; TACO1 (BioGRID) [PMID 32877691]; TBRG4 (BioGRID) [PMID 32877691].
THG1L interacts with TERF1 (IntAct/BioGRID) [PMID 21044950]; TP53RK (BioGRID) [PMID 22863883]; TPD52L2 (BioGRID) [PMID 22863883]; TPRKB (BioGRID) [PMID 22863883]; TRAP1 (BioGRID) [PMID 34079125]; TRIM67 (BioGRID) [PMID 36215168]; TRMT61B (IntAct/BioGRID) [PMID 29568061]; TSFM (BioGRID) [PMID 32877691]; UBC (BioGRID) [PMID 23314748]; ZNF524 (IntAct/BioGRID) [PMID 26186194, 28514442, 33961781].